ZRANB1 (Homo sapiens): relations recorded in curated interaction databases (part 1 of 5)

ZRANB1 interacts with A1CF (BioGRID) [PMID 35944360]; A2M (BioGRID) [PMID 35944360]; AADAT (BioGRID) [PMID 35944360]; AAK1 (BioGRID) [PMID 35944360]; AAMP (BioGRID) [PMID 35944360]; AAR2 (BioGRID) [PMID 35944360]; AARS1 (BioGRID) [PMID 35944360]; AASDHPPT (BioGRID) [PMID 35944360]; AASS (BioGRID) [PMID 35944360]; AATF (BioGRID) [PMID 35944360]; ABAT (BioGRID) [PMID 35944360]; ABCB6 (BioGRID) [PMID 35944360]; ABCC1 (BioGRID) [PMID 35944360]; ABCC2 (BioGRID) [PMID 35944360]; ABCD1 (BioGRID) [PMID 35944360]; ABCD3 (BioGRID) [PMID 35944360]; ABCE1 (BioGRID) [PMID 35944360]; ABCF1 (BioGRID) [PMID 35944360]; ABCF2 (BioGRID) [PMID 35944360]; ABCF3 (BioGRID) [PMID 35944360]; ABHD12 (BioGRID) [PMID 35944360]; ABHD14B (BioGRID) [PMID 35944360]; ABHD18 (BioGRID) [PMID 35944360]; ABI1 (BioGRID) [PMID 35944360]; ABLIM1 (BioGRID) [PMID 35944360].
ZRANB1 interacts with ABRAXAS1 (BioGRID) [PMID 35944360]; ABRAXAS2 (BioGRID) [PMID 35944360]; ABT1 (BioGRID) [PMID 35944360]; ACAA1 (BioGRID) [PMID 35944360]; ACAA2 (BioGRID) [PMID 35944360]; ACACA (BioGRID) [PMID 33853758, 35944360]; ACAD9 (BioGRID) [PMID 35944360]; ACADM (BioGRID) [PMID 35944360]; ACADS (BioGRID) [PMID 35944360]; ACADSB (BioGRID) [PMID 35944360]; ACADVL (BioGRID) [PMID 35944360]; ACAP2 (BioGRID) [PMID 35944360]; ACAT1 (BioGRID) [PMID 35944360]; ACAT2 (BioGRID) [PMID 35944360]; ACBD3 (BioGRID) [PMID 35944360]; ACIN1 (BioGRID) [PMID 35944360]; ACLY (BioGRID) [PMID 35944360]; ACO1 (BioGRID) [PMID 35944360]; ACO2 (BioGRID) [PMID 35944360]; ACOT1 (BioGRID) [PMID 35944360]; ACOT13 (BioGRID) [PMID 35944360]; ACOT7 (BioGRID) [PMID 35944360]; ACOT8 (BioGRID) [PMID 35944360]; ACOT9 (BioGRID) [PMID 35944360]; ACOX1 (BioGRID) [PMID 35944360].
ZRANB1 interacts with ACP1 (BioGRID) [PMID 35944360]; ACSF2 (BioGRID) [PMID 35944360]; ACSL3 (BioGRID) [PMID 35944360]; ACSL4 (BioGRID) [PMID 35944360]; ACSL5 (BioGRID) [PMID 35944360]; ACSS2 (BioGRID) [PMID 35944360]; ACSS3 (BioGRID) [PMID 35944360]; ACTBL2 (BioGRID) [PMID 35944360]; ACTC1 (BioGRID) [PMID 35944360]; ACTG1 (BioGRID) [PMID 35944360]; ACTL6A (BioGRID) [PMID 35944360]; ACTN1 (BioGRID) [PMID 35944360]; ACTN4 (BioGRID) [PMID 35944360]; ACTR10 (BioGRID) [PMID 35944360]; ACTR1A (BioGRID) [PMID 35944360]; ACTR1B (BioGRID) [PMID 35944360]; ACTR2 (BioGRID) [PMID 35944360]; ACTR3 (BioGRID) [PMID 35944360]; ACY1 (BioGRID) [PMID 35944360]; ADAR (BioGRID) [PMID 35944360]; ADD1 (BioGRID) [PMID 35944360]; ADD3 (BioGRID) [PMID 35944360]; ADH4 (BioGRID) [PMID 35944360]; ADH5 (BioGRID) [PMID 35944360]; ADH6 (BioGRID) [PMID 35944360].
ZRANB1 interacts with ADI1 (BioGRID) [PMID 35944360]; ADK (BioGRID) [PMID 35944360]; ADNP (BioGRID) [PMID 35944360]; ADO (BioGRID) [PMID 35944360]; ADRM1 (BioGRID) [PMID 35944360]; ADSL (BioGRID) [PMID 35944360]; AFDN (BioGRID) [PMID 35944360]; AFF4 (BioGRID) [PMID 35944360]; AFG3L2 (BioGRID) [PMID 35944360]; AFP (BioGRID) [PMID 35944360]; AFTPH (BioGRID) [PMID 35944360]; AGAP3 (BioGRID) [PMID 35944360]; AGFG2 (BioGRID) [PMID 35944360]; AGK (BioGRID) [PMID 33853758, 35944360]; AGMAT (BioGRID) [PMID 35944360]; AGPS (BioGRID) [PMID 35944360]; AGR2 (BioGRID) [PMID 35944360]; AGTPBP1 (BioGRID) [PMID 35944360]; AHCTF1 (BioGRID) [PMID 35944360]; AHCY (BioGRID) [PMID 35944360]; AHCYL1 (BioGRID) [PMID 35944360]; AHNAK (BioGRID) [PMID 35944360]; AHR (BioGRID) [PMID 35944360]; AHSA1 (BioGRID) [PMID 35944360]; AIDA (BioGRID) [PMID 35944360].
ZRANB1 interacts with AIF1L (BioGRID) [PMID 35944360]; AIFM1 (BioGRID) [PMID 35944360]; AIFM2 (BioGRID) [PMID 35944360]; AIMP1 (BioGRID) [PMID 35944360]; AIMP2 (BioGRID) [PMID 35944360]; AIP (BioGRID) [PMID 33853758]; AJUBA (BioGRID) [PMID 35944360]; AK1 (BioGRID) [PMID 35944360]; AK2 (BioGRID) [PMID 35944360]; AK3 (BioGRID) [PMID 35944360]; AK4 (BioGRID) [PMID 35944360]; AKAP1 (BioGRID) [PMID 35944360]; AKAP10 (BioGRID) [PMID 35944360]; AKAP13 (BioGRID) [PMID 35944360]; AKAP17A (BioGRID) [PMID 35944360]; AKAP5 (BioGRID) [PMID 33853758]; AKAP8 (BioGRID) [PMID 35944360]; AKAP8L (BioGRID) [PMID 35944360]; AKAP9 (BioGRID) [PMID 35944360]; AKR1A1 (BioGRID) [PMID 35944360]; AKR1B10 (BioGRID) [PMID 35944360]; AKR1C1 (BioGRID) [PMID 35944360]; AKR1C2 (BioGRID) [PMID 35944360]; AKR1C3 (BioGRID) [PMID 35944360]; AKR7A2 (BioGRID) [PMID 35944360].
ZRANB1 interacts with AKT1 (BioGRID) [PMID 29748601]; ALB (BioGRID) [PMID 33853758, 35944360]; ALCAM (BioGRID) [PMID 35944360]; ALDH16A1 (BioGRID) [PMID 35944360]; ALDH18A1 (IntAct/BioGRID) [PMID 19615732, 35944360]; ALDH1A1 (BioGRID) [PMID 35944360]; ALDH1B1 (BioGRID) [PMID 35944360]; ALDH1L1 (BioGRID) [PMID 35944360]; ALDH2 (BioGRID) [PMID 35944360]; ALDH3A1 (BioGRID) [PMID 35944360]; ALDH3A2 (BioGRID) [PMID 35944360]; ALDH4A1 (BioGRID) [PMID 35944360]; ALDH5A1 (BioGRID) [PMID 35944360]; ALDH6A1 (BioGRID) [PMID 35944360]; ALDH7A1 (BioGRID) [PMID 35944360]; ALDH9A1 (BioGRID) [PMID 35944360]; ALDOA (BioGRID) [PMID 35944360]; ALDOC (BioGRID) [PMID 35944360]; ALG1 (BioGRID) [PMID 35944360]; ALG2 (BioGRID) [PMID 35944360]; ALKBH2 (BioGRID) [PMID 35944360]; ALKBH5 (BioGRID) [PMID 35944360]; ALYREF (BioGRID) [PMID 35944360]; AMBP (BioGRID) [PMID 35944360]; AMBRA1 (BioGRID) [PMID 35944360].
ZRANB1 interacts with AMD1 (BioGRID) [PMID 35944360]; AMER1 (BioGRID) [PMID 35944360]; AMPD2 (BioGRID) [PMID 35944360]; AMT (BioGRID) [PMID 35944360]; ANAPC1 (BioGRID) [PMID 33853758, 35944360]; ANAPC10 (BioGRID) [PMID 35944360]; ANAPC7 (BioGRID) [PMID 33853758, 35944360]; ANK3 (BioGRID) [PMID 35944360]; ANKFY1 (BioGRID) [PMID 35944360]; ANKHD1 (BioGRID) [PMID 35944360]; ANKLE2 (BioGRID) [PMID 35944360]; ANKRD11 (IntAct/BioGRID) [PMID 32296183, 35944360]; ANKRD12 (BioGRID) [PMID 35944360]; ANKRD13A (BioGRID) [PMID 33853758]; ANKRD17 (BioGRID) [PMID 33853758, 35944360]; ANKRD28 (BioGRID) [PMID 35944360]; ANKRD35 (BioGRID) [PMID 35944360]; ANKRD40 (BioGRID) [PMID 35944360]; ANKRD52 (BioGRID) [PMID 33853758, 35944360]; ANKZF1 (BioGRID) [PMID 35944360]; ANO6 (BioGRID) [PMID 35944360]; ANP32A (BioGRID) [PMID 35944360]; ANP32B (BioGRID) [PMID 35944360]; ANPEP (BioGRID) [PMID 35944360]; ANXA11 (BioGRID) [PMID 35944360].
ZRANB1 interacts with ANXA2 (BioGRID) [PMID 35944360]; ANXA4 (BioGRID) [PMID 35944360]; ANXA6 (BioGRID) [PMID 35944360]; ANXA7 (BioGRID) [PMID 35944360]; AOX1 (BioGRID) [PMID 35944360]; AP1B1 (BioGRID) [PMID 35944360]; AP1G2 (BioGRID) [PMID 35944360]; AP1M1 (IntAct/BioGRID) [PMID 32296183, 35944360]; AP2A1 (BioGRID) [PMID 35944360]; AP2M1 (BioGRID) [PMID 35944360]; AP3B1 (BioGRID) [PMID 35944360]; AP3D1 (BioGRID) [PMID 35944360]; AP3M1 (BioGRID) [PMID 35944360]; AP3S1 (BioGRID) [PMID 35944360]; APC (BioGRID) [PMID 18281465]; APEH (BioGRID) [PMID 35944360]; APEX1 (BioGRID) [PMID 35944360]; API5 (BioGRID) [PMID 35944360]; APLP2 (BioGRID) [PMID 35944360]; APMAP (BioGRID) [PMID 35944360]; APOBEC3C (BioGRID) [PMID 35944360]; APOBEC3G (BioGRID) [PMID 35944360]; APOE (BioGRID) [PMID 35944360]; APOH (BioGRID) [PMID 35944360]; APOOL (BioGRID) [PMID 35944360].
ZRANB1 interacts with APPL1 (BioGRID) [PMID 35944360]; APRT (BioGRID) [PMID 35944360]; APTX (BioGRID) [PMID 35944360]; AQR (BioGRID) [PMID 35944360]; ARAF (BioGRID) [PMID 33853758]; ARAP1 (BioGRID) [PMID 35944360]; ARCN1 (BioGRID) [PMID 35944360]; ARF3 (BioGRID) [PMID 35944360]; ARF4 (BioGRID) [PMID 35944360]; ARF5 (BioGRID) [PMID 35944360]; ARF6 (BioGRID) [PMID 35944360]; ARFGAP2 (BioGRID) [PMID 35944360]; ARFGAP3 (BioGRID) [PMID 35944360]; ARFGEF2 (BioGRID) [PMID 35944360]; ARFGEF3 (BioGRID) [PMID 35944360]; ARG1 (BioGRID) [PMID 35944360]; ARGLU1 (BioGRID) [PMID 35944360]; ARHGAP12 (BioGRID) [PMID 35944360]; ARHGAP18 (BioGRID) [PMID 35944360]; ARHGAP19 (BioGRID) [PMID 35944360]; ARHGAP21 (BioGRID) [PMID 35944360]; ARHGAP42 (BioGRID) [PMID 35944360]; ARHGAP5 (BioGRID) [PMID 35944360]; ARHGAP9 (BioGRID) [PMID 35944360]; ARHGDIA (BioGRID) [PMID 35944360].
ZRANB1 interacts with ARHGEF1 (BioGRID) [PMID 35944360]; ARHGEF10L (BioGRID) [PMID 35944360]; ARHGEF16 (BioGRID) [PMID 35944360]; ARHGEF18 (BioGRID) [PMID 35944360]; ARHGEF2 (BioGRID) [PMID 35944360]; ARHGEF28 (BioGRID) [PMID 35944360]; ARHGEF40 (BioGRID) [PMID 35944360]; ARHGEF5 (IntAct/BioGRID) [PMID 32296183]; ARHGEF7 (BioGRID) [PMID 35944360]; ARID2 (BioGRID) [PMID 33853758]; ARID3A (BioGRID) [PMID 35944360]; ARID3B (BioGRID) [PMID 35944360]; ARIH1 (BioGRID) [PMID 33853758, 35944360]; ARIH2 (BioGRID) [PMID 35944360]; ARK2N (BioGRID) [PMID 35944360]; ARL1 (BioGRID) [PMID 35944360]; ARL3 (BioGRID) [PMID 35944360]; ARL6IP4 (BioGRID) [PMID 35944360]; ARL6IP5 (BioGRID) [PMID 35944360]; ARMCX3 (BioGRID) [PMID 35944360]; ARPC1A (BioGRID) [PMID 35944360]; ARPC1B (BioGRID) [PMID 35944360]; ARPC2 (BioGRID) [PMID 35944360]; ARPC3 (BioGRID) [PMID 35944360]; ARPC4 (BioGRID) [PMID 35944360].
ZRANB1 interacts with ARPC5 (BioGRID) [PMID 35944360]; ARPP19 (BioGRID) [PMID 35944360]; ARRB1 (BioGRID) [PMID 35944360]; ARRDC2 (IntAct/BioGRID) [PMID 32296183]; ARRDC3 (IntAct/BioGRID) [PMID 32296183]; ARSB (BioGRID) [PMID 35944360]; ASF1A (BioGRID) [PMID 35944360]; ASGR1 (BioGRID) [PMID 35944360]; ASGR2 (BioGRID) [PMID 35944360]; ASH2L (BioGRID) [PMID 35944360]; ASNS (BioGRID) [PMID 35944360]; ASPH (BioGRID) [PMID 35944360]; ASPSCR1 (BioGRID) [PMID 35944360]; ASRGL1 (BioGRID) [PMID 35944360]; ASXL1 (BioGRID) [PMID 35944360]; ASXL2 (BioGRID) [PMID 35944360]; ATAD1 (BioGRID) [PMID 35944360]; ATAD3A (BioGRID) [PMID 35944360]; ATAD3B (BioGRID) [PMID 35944360]; ATAT1 (BioGRID) [PMID 35944360]; ATE1 (BioGRID) [PMID 35944360]; ATF1 (BioGRID) [PMID 35944360]; ATG16L1 (BioGRID) [PMID 35944360]; ATG4B (BioGRID) [PMID 35944360]; ATG7 (BioGRID) [PMID 35944360].
ZRANB1 interacts with ATG9A (BioGRID) [PMID 35944360]; ATIC (BioGRID) [PMID 35944360]; ATM (BioGRID) [PMID 35944360]; ATOSB (IntAct/BioGRID) [PMID 32296183]; ATOX1 (BioGRID) [PMID 35944360]; ATP13A1 (BioGRID) [PMID 35944360]; ATP1A1 (BioGRID) [PMID 35944360]; ATP1B1 (BioGRID) [PMID 35944360]; ATP1B3 (BioGRID) [PMID 35944360]; ATP2A2 (BioGRID) [PMID 35944360]; ATP2B1 (BioGRID) [PMID 35944360]; ATP5F1A (BioGRID) [PMID 35944360]; ATP5F1B (BioGRID) [PMID 35944360]; ATP5F1C (BioGRID) [PMID 35944360]; ATP5F1D (BioGRID) [PMID 35944360]; ATP5IF1 (BioGRID) [PMID 35944360]; ATP5ME (BioGRID) [PMID 35944360]; ATP5MF (BioGRID) [PMID 35944360]; ATP5MF-PTCD1 (BioGRID) [PMID 35944360]; ATP5MG (BioGRID) [PMID 35944360]; ATP5MK (BioGRID) [PMID 35944360]; ATP5PB (BioGRID) [PMID 35944360]; ATP5PD (BioGRID) [PMID 35944360]; ATP5PF (BioGRID) [PMID 35944360]; ATP5PO (BioGRID) [PMID 35944360].
ZRANB1 interacts with ATP6V1A (BioGRID) [PMID 35944360]; ATP6V1B2 (BioGRID) [PMID 35944360]; ATP6V1E1 (BioGRID) [PMID 35944360]; ATP6V1G1 (BioGRID) [PMID 35944360]; ATP6V1H (BioGRID) [PMID 35944360]; ATRX (BioGRID) [PMID 35944360]; ATXN10 (BioGRID) [PMID 35944360]; ATXN2 (BioGRID) [PMID 35944360]; ATXN2L (BioGRID) [PMID 33853758, 35944360]; AUH (BioGRID) [PMID 35944360]; AUP1 (BioGRID) [PMID 35944360]; AURKA (BioGRID) [PMID 35944360]; AURKB (BioGRID) [PMID 35944360]; AVEN (BioGRID) [PMID 35944360]; AXIN1 (BioGRID) [PMID 35944360]; B2M (IntAct/BioGRID) [PMID 28169297, 35944360]; B3GALT6 (BioGRID) [PMID 33853758, 35944360]; B4GALNT2 (BioGRID) [PMID 35944360]; BABAM1 (BioGRID) [PMID 35944360]; BABAM2 (BioGRID) [PMID 35944360]; BAG2 (BioGRID) [PMID 35944360]; BAG3 (BioGRID) [PMID 35944360]; BAG6 (BioGRID) [PMID 33853758, 35944360]; BAHD1 (IntAct/BioGRID) [PMID 32296183]; BAIAP2 (BioGRID) [PMID 35944360].
ZRANB1 interacts with BANF1 (BioGRID) [PMID 35944360]; BAX (BioGRID) [PMID 35944360]; BAZ1A (BioGRID) [PMID 35944360]; BAZ1B (BioGRID) [PMID 35944360]; BCAM (BioGRID) [PMID 35944360]; BCAP31 (BioGRID) [PMID 35944360]; BCAS2 (BioGRID) [PMID 35944360]; BCCIP (BioGRID) [PMID 35944360]; BCKDHA (BioGRID) [PMID 33853758, 35944360]; BCKDHB (BioGRID) [PMID 33853758]; BCKDK (BioGRID) [PMID 35944360]; BCL2L1 (BioGRID) [PMID 35944360]; BCL9L (BioGRID) [PMID 35944360]; BCLAF1 (BioGRID) [PMID 35944360]; BDH1 (BioGRID) [PMID 35944360]; BICD2 (IntAct/BioGRID) [PMID 19615732, 35944360]; BID (BioGRID) [PMID 35944360]; BIRC2 (BioGRID) [PMID 33853758]; BIRC6 (BioGRID) [PMID 35944360]; BLMH (BioGRID) [PMID 35944360]; BLOC1S2 (BioGRID) [PMID 35944360]; BLOC1S3 (BioGRID) [PMID 35944360]; BLOC1S5 (BioGRID) [PMID 35944360]; BLTP3A (BioGRID) [PMID 35944360]; BLTP3B (BioGRID) [PMID 35944360].
ZRANB1 interacts with BLVRA (BioGRID) [PMID 35944360]; BLVRB (BioGRID) [PMID 35944360]; BMS1 (BioGRID) [PMID 35944360]; BOD1L1 (BioGRID) [PMID 35944360]; BOLA2 (BioGRID) [PMID 35944360]; BOLA2B (BioGRID) [PMID 35944360]; BOLA3 (BioGRID) [PMID 35944360]; BPHL (BioGRID) [PMID 35944360]; BPNT1 (BioGRID) [PMID 35944360]; BPTF (BioGRID) [PMID 35944360]; BRCC3 (BioGRID) [PMID 35944360]; BRD1 (IntAct/BioGRID) [PMID 32296183]; BRD2 (BioGRID) [PMID 35944360]; BRD3 (BioGRID) [PMID 35944360]; BRD4 (BioGRID) [PMID 35944360]; BRD7 (BioGRID) [PMID 35944360]; BRD9 (BioGRID) [PMID 35944360]; BRDT (BioGRID) [PMID 35944360]; BRIX1 (BioGRID) [PMID 35944360]; BRK1 (BioGRID) [PMID 35944360]; BSG (BioGRID) [PMID 35944360]; BTAF1 (BioGRID) [PMID 35944360]; BTF3 (BioGRID) [PMID 35944360]; BUB3 (BioGRID) [PMID 35944360]; BUD13 (BioGRID) [PMID 35944360].
ZRANB1 interacts with BUD23 (BioGRID) [PMID 35944360]; BUD31 (BioGRID) [PMID 35944360]; BYSL (IntAct/BioGRID) [PMID 32296183, 35944360]; BZW2 (BioGRID) [PMID 35944360]; C11orf98 (BioGRID) [PMID 35944360]; C12orf43 (BioGRID) [PMID 35944360]; C15orf40 (BioGRID) [PMID 35944360]; C16orf87 (BioGRID) [PMID 35944360]; C17orf49 (BioGRID) [PMID 35944360]; C17orf75 (BioGRID) [PMID 35944360]; C18orf21 (BioGRID) [PMID 35944360]; C19orf25 (BioGRID) [PMID 35944360]; C19orf47 (BioGRID) [PMID 35944360]; C19orf53 (BioGRID) [PMID 35944360]; C1QB (BioGRID) [PMID 35944360]; C1QBP (BioGRID) [PMID 35944360]; C1R (BioGRID) [PMID 35944360]; C1orf116 (BioGRID) [PMID 35944360]; C1orf131 (BioGRID) [PMID 35944360]; C1orf174 (BioGRID) [PMID 35944360]; C1orf198 (BioGRID) [PMID 35944360]; C1orf35 (IntAct/BioGRID) [PMID 32296183, 35944360]; C1orf52 (BioGRID) [PMID 35944360]; C2orf49 (BioGRID) [PMID 35944360]; C2orf68 (BioGRID) [PMID 35944360].
ZRANB1 interacts with C2orf72 (BioGRID) [PMID 35944360]; C3 (BioGRID) [PMID 35944360]; C4A (BioGRID) [PMID 35944360]; C4BPB (BioGRID) [PMID 35944360]; C5orf24 (BioGRID) [PMID 35944360]; C8orf33 (BioGRID) [PMID 35944360]; C8orf82 (BioGRID) [PMID 35944360]; C9orf78 (BioGRID) [PMID 35944360]; C9orf85 (BioGRID) [PMID 35944360]; CAAP1 (BioGRID) [PMID 35944360]; CACNA1I (BioGRID) [PMID 35944360]; CACTIN (BioGRID) [PMID 35944360]; CACYBP (IntAct/BioGRID) [PMID 19615732, 35944360]; CAD (BioGRID) [PMID 35944360]; CADM1 (BioGRID) [PMID 35944360]; CADPS2 (BioGRID) [PMID 35944360]; CALD1 (BioGRID) [PMID 35944360]; CALM1 (BioGRID) [PMID 35944360]; CALM2 (BioGRID) [PMID 35944360]; CALM3 (BioGRID) [PMID 35944360]; CALML5 (BioGRID) [PMID 35944360]; CALR (BioGRID) [PMID 35944360]; CALU (BioGRID) [PMID 35944360]; CAMK2D (BioGRID) [PMID 35944360]; CAMK2G (BioGRID) [PMID 35944360].
ZRANB1 interacts with CAMLG (BioGRID) [PMID 35944360]; CAMSAP3 (BioGRID) [PMID 35944360]; CAND1 (BioGRID) [PMID 35944360]; CANX (BioGRID) [PMID 35944360]; CAP1 (BioGRID) [PMID 35944360]; CAP2 (BioGRID) [PMID 35944360]; CAPN1 (BioGRID) [PMID 35944360]; CAPN2 (BioGRID) [PMID 33853758]; CAPNS1 (BioGRID) [PMID 35944360]; CAPRIN1 (BioGRID) [PMID 35944360]; CAPZA1 (BioGRID) [PMID 35944360]; CAPZA2 (BioGRID) [PMID 35944360]; CAPZB (BioGRID) [PMID 35944360]; CARD9 (IntAct/BioGRID) [PMID 32296183]; CARHSP1 (BioGRID) [PMID 35944360]; CARM1 (BioGRID) [PMID 35944360]; CARMIL1 (BioGRID) [PMID 35944360]; CARMIL2 (BioGRID) [PMID 35944360]; CARS2 (BioGRID) [PMID 35944360]; CASC3 (BioGRID) [PMID 35944360]; CASP14 (BioGRID) [PMID 33853758, 35944360]; CASP3 (BioGRID) [PMID 35944360]; CASP7 (BioGRID) [PMID 35944360]; CAST (BioGRID) [PMID 35944360]; CAT (BioGRID) [PMID 35944360].
ZRANB1 interacts with CAVIN1 (BioGRID) [PMID 35944360]; CAVIN2 (BioGRID) [PMID 35944360]; CBLL1 (BioGRID) [PMID 35944360]; CBR1 (BioGRID) [PMID 35944360]; CBR4 (BioGRID) [PMID 35944360]; CBS (BioGRID) [PMID 35944360]; CBX1 (BioGRID) [PMID 35944360]; CBX3 (BioGRID) [PMID 35944360]; CBX4 (BioGRID) [PMID 35944360]; CBX5 (BioGRID) [PMID 35944360]; CBX7 (IntAct/BioGRID) [PMID 32296183]; CBX8 (IntAct/BioGRID) [PMID 32296183, 35944360]; CCAR1 (BioGRID) [PMID 33853758, 35944360]; CCAR2 (BioGRID) [PMID 35944360]; CCDC12 (BioGRID) [PMID 35944360]; CCDC120 (IntAct/BioGRID) [PMID 32296183]; CCDC124 (BioGRID) [PMID 35944360]; CCDC13 (IntAct/BioGRID) [PMID 32296183]; CCDC134 (BioGRID) [PMID 35944360]; CCDC137 (BioGRID) [PMID 33853758, 35944360]; CCDC157 (BioGRID) [PMID 35944360]; CCDC174 (BioGRID) [PMID 35944360]; CCDC185 (IntAct/BioGRID) [PMID 32296183]; CCDC187 (BioGRID) [PMID 32296183]; CCDC22 (BioGRID) [PMID 35944360].
ZRANB1 interacts with CCDC25 (BioGRID) [PMID 35944360]; CCDC28A (BioGRID) [PMID 35944360]; CCDC43 (BioGRID) [PMID 35944360]; CCDC47 (BioGRID) [PMID 35944360]; CCDC50 (BioGRID) [PMID 35944360]; CCDC51 (BioGRID) [PMID 35944360]; CCDC59 (BioGRID) [PMID 35944360]; CCDC6 (BioGRID) [PMID 35944360]; CCDC7 (BioGRID) [PMID 35944360]; CCDC8 (BioGRID) [PMID 35944360]; CCDC85C (BioGRID) [PMID 33853758]; CCDC86 (BioGRID) [PMID 35944360]; CCDC88A (BioGRID) [PMID 35944360]; CCDC88C (BioGRID) [PMID 35944360]; CCDC9 (BioGRID) [PMID 35944360]; CCDC93 (BioGRID) [PMID 35944360]; CCDC97 (BioGRID) [PMID 35944360]; CCL20 (BioGRID) [PMID 35944360]; CCN2 (BioGRID) [PMID 35944360]; CCNB1 (BioGRID) [PMID 35944360]; CCNH (BioGRID) [PMID 35944360]; CCNK (BioGRID) [PMID 35944360]; CCNL1 (IntAct/BioGRID) [PMID 32296183, 35944360]; CCNL2 (BioGRID) [PMID 35944360]; CCNT1 (BioGRID) [PMID 35944360].
ZRANB1 interacts with CCNT2 (BioGRID) [PMID 35944360]; CCP110 (BioGRID) [PMID 35944360]; CCT2 (BioGRID) [PMID 35944360]; CCT3 (BioGRID) [PMID 35944360]; CCT4 (BioGRID) [PMID 35944360]; CCT5 (BioGRID) [PMID 35944360]; CCT6A (BioGRID) [PMID 35944360]; CCT7 (BioGRID) [PMID 35944360]; CCT8 (BioGRID) [PMID 35944360]; CD2AP (BioGRID) [PMID 35944360]; CD2BP2 (BioGRID) [PMID 35944360]; CD46 (BioGRID) [PMID 35944360]; CD59 (BioGRID) [PMID 35944360]; CD99 (BioGRID) [PMID 35944360]; CDC123 (BioGRID) [PMID 35944360]; CDC16 (BioGRID) [PMID 33853758, 35944360]; CDC20 (BioGRID) [PMID 35944360]; CDC23 (BioGRID) [PMID 33853758]; CDC26 (BioGRID) [PMID 35944360]; CDC27 (BioGRID) [PMID 35944360]; CDC37 (BioGRID) [PMID 35944360]; CDC40 (BioGRID) [PMID 35944360]; CDC42 (BioGRID) [PMID 35944360]; CDC42BPB (BioGRID) [PMID 35944360]; CDC42EP1 (BioGRID) [PMID 35944360].
ZRANB1 interacts with CDC42EP4 (BioGRID) [PMID 35944360]; CDC42SE1 (BioGRID) [PMID 35944360]; CDC42SE2 (BioGRID) [PMID 35944360]; CDC45 (IntAct/BioGRID) [PMID 32296183]; CDC5L (IntAct/BioGRID) [PMID 32296183, 35944360]; CDC73 (BioGRID) [PMID 33853758, 35944360]; CDCA2 (BioGRID) [PMID 35944360]; CDCA3 (BioGRID) [PMID 35944360]; CDCA8 (BioGRID) [PMID 35944360]; CDH2 (BioGRID) [PMID 35944360]; CDK1 (BioGRID) [PMID 35944360]; CDK11A (BioGRID) [PMID 35944360]; CDK11B (BioGRID) [PMID 35944360]; CDK12 (BioGRID) [PMID 35944360]; CDK13 (BioGRID) [PMID 35944360]; CDK18 (IntAct/BioGRID) [PMID 32296183]; CDK5 (BioGRID) [PMID 35944360]; CDK5RAP1 (BioGRID) [PMID 35944360]; CDK5RAP3 (BioGRID) [PMID 35944360]; CDK6 (BioGRID) [PMID 35944360]; CDK7 (BioGRID) [PMID 33853758]; CDK9 (BioGRID) [PMID 35944360]; CDKAL1 (BioGRID) [PMID 35944360]; CDKL3 (IntAct/BioGRID) [PMID 32296183]; CDKL5 (BioGRID) [PMID 35944360].
ZRANB1 interacts with CDKN2AIP (BioGRID) [PMID 35944360]; CDKN2B (BioGRID) [PMID 35944360]; CDSN (BioGRID) [PMID 35944360]; CDV3 (BioGRID) [PMID 35944360]; CDYL (BioGRID) [PMID 35944360]; CEBPB (BioGRID) [PMID 35944360]; CEBPZ (BioGRID) [PMID 35944360]; CELF1 (BioGRID) [PMID 35944360]; CENATAC (BioGRID) [PMID 35944360]; CENPB (BioGRID) [PMID 35944360]; CENPC (BioGRID) [PMID 35944360]; CENPF (BioGRID) [PMID 35944360]; CENPT (BioGRID) [PMID 35944360]; CENPV (BioGRID) [PMID 35944360]; CEP131 (BioGRID) [PMID 35944360]; CEP170 (BioGRID) [PMID 35944360]; CEP85 (BioGRID) [PMID 35944360]; CERS2 (BioGRID) [PMID 35944360]; CES1 (BioGRID) [PMID 35944360]; CES2 (BioGRID) [PMID 35944360]; CETN2 (BioGRID) [PMID 35944360]; CFAP20 (BioGRID) [PMID 35944360]; CFAP298 (BioGRID) [PMID 35944360]; CFAP97 (BioGRID) [PMID 35944360]; CFB (BioGRID) [PMID 35944360].
ZRANB1 interacts with CFDP1 (BioGRID) [PMID 35944360]; CFI (BioGRID) [PMID 35944360]; CFL1 (BioGRID) [PMID 35944360]; CFL2 (BioGRID) [PMID 35944360]; CGGBP1 (BioGRID) [PMID 35944360]; CHAF1A (BioGRID) [PMID 35944360]; CHAF1B (BioGRID) [PMID 35944360]; CHAMP1 (BioGRID) [PMID 35944360]; CHCHD1 (BioGRID) [PMID 35944360]; CHCHD2 (BioGRID) [PMID 35944360]; CHCHD3 (BioGRID) [PMID 35944360]; CHCHD6 (BioGRID) [PMID 35944360]; CHCHD7 (BioGRID) [PMID 35944360]; CHD1 (BioGRID) [PMID 33853758, 35944360]; CHD2 (BioGRID) [PMID 35944360]; CHD4 (BioGRID) [PMID 35944360]; CHD6 (BioGRID) [PMID 35944360]; CHD7 (BioGRID) [PMID 35944360]; CHD8 (BioGRID) [PMID 35944360]; CHDH (BioGRID) [PMID 35944360]; CHERP (BioGRID) [PMID 35944360]; CHID1 (BioGRID) [PMID 35944360]; CHMP1A (BioGRID) [PMID 35944360]; CHMP2B (BioGRID) [PMID 35944360]; CHMP3 (BioGRID) [PMID 35944360].
ZRANB1 interacts with CHMP4A (BioGRID) [PMID 35944360]; CHMP4B (BioGRID) [PMID 35944360]; CHMP4C (BioGRID) [PMID 35944360]; CHMP5 (BioGRID) [PMID 35944360]; CHORDC1 (BioGRID) [PMID 35944360]; CHP1 (BioGRID) [PMID 35944360]; CHPF (BioGRID) [PMID 35944360]; CHRAC1 (BioGRID) [PMID 35944360]; CHST13 (BioGRID) [PMID 35944360]; CHTOP (BioGRID) [PMID 35944360]; CIAO1 (BioGRID) [PMID 33853758, 35944360]; CIAO2B (BioGRID) [PMID 35944360]; CIAPIN1 (BioGRID) [PMID 35944360]; CIP2A (BioGRID) [PMID 35944360]; CIR1 (BioGRID) [PMID 35944360]; CIRBP (BioGRID) [PMID 35944360]; CISD1 (BioGRID) [PMID 35944360]; CISD3 (BioGRID) [PMID 35944360]; CKAP2 (BioGRID) [PMID 35944360]; CKAP2L (BioGRID) [PMID 35944360]; CKAP4 (BioGRID) [PMID 35944360]; CKAP5 (BioGRID) [PMID 35944360]; CKB (BioGRID) [PMID 35944360]; CKS1B (BioGRID) [PMID 35944360]; CLASP1 (BioGRID) [PMID 35944360].
ZRANB1 interacts with CLASP2 (BioGRID) [PMID 35944360]; CLASRP (BioGRID) [PMID 35944360]; CLCC1 (BioGRID) [PMID 35944360]; CLGN (BioGRID) [PMID 35944360]; CLIC1 (BioGRID) [PMID 35944360]; CLIC4 (BioGRID) [PMID 35944360]; CLINT1 (BioGRID) [PMID 35944360]; CLIP1 (BioGRID) [PMID 35944360]; CLIP2 (BioGRID) [PMID 35944360]; CLK1 (BioGRID) [PMID 35944360]; CLK2 (BioGRID) [PMID 35944360]; CLK3 (BioGRID) [PMID 35944360]; CLK4 (BioGRID) [PMID 35944360]; CLNS1A (BioGRID) [PMID 35944360]; CLPB (BioGRID) [PMID 35944360]; CLPTM1 (BioGRID) [PMID 35944360]; CLPX (BioGRID) [PMID 35944360]; CLSPN (BioGRID) [PMID 35944360]; CLTA (BioGRID) [PMID 35944360]; CLTC (BioGRID) [PMID 35944360]; CLU (BioGRID) [PMID 35944360]; CLUH (BioGRID) [PMID 35944360]; CMAS (BioGRID) [PMID 35944360]; CMBL (BioGRID) [PMID 35944360]; CMC1 (BioGRID) [PMID 35944360].
ZRANB1 interacts with CMC2 (BioGRID) [PMID 35944360]; CMC4 (BioGRID) [PMID 35944360]; CMPK1 (BioGRID) [PMID 35944360]; CMSS1 (BioGRID) [PMID 35944360]; CMTR1 (BioGRID) [PMID 35944360]; CMYA5 (BioGRID) [PMID 35944360]; CNBP (BioGRID) [PMID 35944360]; CNDP2 (BioGRID) [PMID 35944360]; CNN2 (BioGRID) [PMID 35944360]; CNN3 (BioGRID) [PMID 35944360]; CNNM3 (IntAct/BioGRID) [PMID 32296183]; CNOT1 (BioGRID) [PMID 35944360]; CNOT11 (BioGRID) [PMID 35944360]; CNOT2 (BioGRID) [PMID 35944360]; CNOT3 (BioGRID) [PMID 35944360]; CNOT7 (BioGRID) [PMID 35944360]; CNOT9 (BioGRID) [PMID 35944360]; CNP (BioGRID) [PMID 35944360]; CNPY2 (BioGRID) [PMID 35944360]; CNPY3 (BioGRID) [PMID 35944360]; COA3 (BioGRID) [PMID 35944360]; COA4 (BioGRID) [PMID 35944360]; COA5 (BioGRID) [PMID 35944360]; COA6 (BioGRID) [PMID 35944360]; COA7 (BioGRID) [PMID 35944360].
ZRANB1 interacts with COASY (BioGRID) [PMID 35944360]; COBLL1 (BioGRID) [PMID 35944360]; COG2 (BioGRID) [PMID 35944360]; COG3 (BioGRID) [PMID 35944360]; COG6 (BioGRID) [PMID 35944360]; COG7 (BioGRID) [PMID 35944360]; COIL (BioGRID) [PMID 35944360]; COLGALT1 (BioGRID) [PMID 35944360]; COMMD2 (BioGRID) [PMID 35944360]; COMMD3 (BioGRID) [PMID 35944360]; COMMD9 (BioGRID) [PMID 35944360]; COMT (BioGRID) [PMID 35944360]; COMTD1 (BioGRID) [PMID 35944360]; COPA (BioGRID) [PMID 35944360]; COPB1 (BioGRID) [PMID 35944360]; COPB2 (BioGRID) [PMID 35944360]; COPE (BioGRID) [PMID 35944360]; COPG1 (BioGRID) [PMID 35944360]; COPG2 (BioGRID) [PMID 35944360]; COPRS (BioGRID) [PMID 35944360]; COPS2 (BioGRID) [PMID 35944360]; COPS3 (BioGRID) [PMID 35944360]; COPS4 (BioGRID) [PMID 35944360]; COPS5 (BioGRID) [PMID 35944360]; COPS6 (BioGRID) [PMID 35944360].
ZRANB1 interacts with COPS7A (BioGRID) [PMID 35944360]; COPS7B (BioGRID) [PMID 35944360]; COPS8 (BioGRID) [PMID 35944360]; COPZ1 (BioGRID) [PMID 35944360]; COQ10B (BioGRID) [PMID 35944360]; COQ6 (BioGRID) [PMID 35944360]; COQ8A (BioGRID) [PMID 33853758, 35944360]; CORO1B (BioGRID) [PMID 35944360]; CORO1C (BioGRID) [PMID 35944360]; CORO7 (BioGRID) [PMID 24768539]; COX11 (BioGRID) [PMID 35944360]; COX19 (BioGRID) [PMID 35944360]; COX20 (BioGRID) [PMID 35944360]; COX4I1 (BioGRID) [PMID 35944360]; COX5A (BioGRID) [PMID 35944360]; COX5B (BioGRID) [PMID 35944360]; COX6B1 (BioGRID) [PMID 35944360]; COX6C (BioGRID) [PMID 35944360]; COX7A2L (BioGRID) [PMID 35944360]; CP (BioGRID) [PMID 35944360]; CPA4 (BioGRID) [PMID 35944360]; CPD (BioGRID) [PMID 35944360]; CPEB4 (BioGRID) [PMID 35944360]; CPLX2 (BioGRID) [PMID 35944360]; CPNE1 (BioGRID) [PMID 35944360].
ZRANB1 interacts with CPNE3 (BioGRID) [PMID 35944360]; CPNE7 (IntAct/BioGRID) [PMID 32296183]; CPOX (BioGRID) [PMID 35944360]; CPPED1 (BioGRID) [PMID 35944360]; CPS1 (BioGRID) [PMID 35944360]; CPSF1 (BioGRID) [PMID 35944360]; CPSF2 (BioGRID) [PMID 35944360]; CPSF3 (BioGRID) [PMID 35944360]; CPSF4 (BioGRID) [PMID 35944360]; CPSF6 (BioGRID) [PMID 35944360]; CPSF7 (BioGRID) [PMID 35944360]; CPT1A (BioGRID) [PMID 33853758, 35944360]; CPVL (BioGRID) [PMID 35944360]; CRAT (BioGRID) [PMID 35944360]; CREB1 (BioGRID) [PMID 35944360]; CREG1 (BioGRID) [PMID 35944360]; CRELD2 (BioGRID) [PMID 35944360]; CREM (BioGRID) [PMID 35944360]; CRIP1 (BioGRID) [PMID 35944360]; CRIP2 (BioGRID) [PMID 35944360]; CRIPT (BioGRID) [PMID 35944360]; CRKL (BioGRID) [PMID 35944360]; CROCC (BioGRID) [PMID 35944360]; CRTC2 (BioGRID) [PMID 35944360]; CRTC3 (BioGRID) [PMID 35944360].
ZRANB1 interacts with CRYZ (BioGRID) [PMID 35944360]; CRYZL1 (BioGRID) [PMID 33853758, 35944360]; CS (BioGRID) [PMID 35944360]; CSDE1 (BioGRID) [PMID 35944360]; CSE1L (BioGRID) [PMID 35944360]; CSNK1A1 (BioGRID) [PMID 30686098, 35944360]; CSNK1G3 (BioGRID) [PMID 35944360]; CSNK2A1 (BioGRID) [PMID 35944360]; CSNK2A2 (BioGRID) [PMID 35944360]; CSNK2B (BioGRID) [PMID 35944360]; CSRP1 (BioGRID) [PMID 35944360]; CST3 (BioGRID) [PMID 35944360]; CSTB (BioGRID) [PMID 35944360]; CSTF1 (BioGRID) [PMID 35944360]; CSTF2 (BioGRID) [PMID 35944360]; CSTF2T (BioGRID) [PMID 35944360]; CSTF3 (BioGRID) [PMID 35944360]; CTDSPL2 (BioGRID) [PMID 35944360]; CTNNA1 (BioGRID) [PMID 35944360]; CTNNA2 (BioGRID) [PMID 35944360]; CTNNB1 (BioGRID) [PMID 35944360]; CTNNBIP1 (BioGRID) [PMID 35944360]; CTNNBL1 (BioGRID) [PMID 35944360]; CTNND1 (BioGRID) [PMID 35944360]; CTPS1 (BioGRID) [PMID 35944360].
ZRANB1 interacts with CTR9 (BioGRID) [PMID 35944360]; CTSA (BioGRID) [PMID 35944360]; CTSB (BioGRID) [PMID 35944360]; CTSC (BioGRID) [PMID 35944360]; CTSD (BioGRID) [PMID 35944360]; CTSL (BioGRID) [PMID 35944360]; CTTN (BioGRID) [PMID 35944360]; CTTNBP2 (IntAct/BioGRID) [PMID 19615732, 23277359, 33853758]; CTTNBP2NL (IntAct/BioGRID) [PMID 19615732, 23277359, 33853758, 35944360]; CUL1 (BioGRID) [PMID 35944360]; CUL2 (BioGRID) [PMID 35944360]; CUL4A (BioGRID) [PMID 35944360]; CUL4B (BioGRID) [PMID 35944360]; CUL5 (BioGRID) [PMID 35944360]; CUL7 (BioGRID) [PMID 33853758, 35944360]; CUL9 (BioGRID) [PMID 33853758]; CUTC (BioGRID) [PMID 35944360]; CUX1 (BioGRID) [PMID 35944360]; CWC15 (BioGRID) [PMID 35944360]; CWC22 (BioGRID) [PMID 35944360]; CWC25 (BioGRID) [PMID 35944360]; CWC27 (BioGRID) [PMID 35944360]; CWF19L1 (BioGRID) [PMID 35944360]; CWF19L2 (IntAct/BioGRID) [PMID 32296183, 35944360]; CXCR6 (BioGRID) [PMID 33853758, 35944360].
ZRANB1 interacts with CXXC1 (BioGRID) [PMID 35944360]; CYB5A (BioGRID) [PMID 35944360]; CYB5B (BioGRID) [PMID 35944360]; CYB5R3 (BioGRID) [PMID 35944360]; CYC1 (BioGRID) [PMID 35944360]; CYCS (BioGRID) [PMID 35944360]; CYFIP1 (BioGRID) [PMID 33853758, 35944360]; CYFIP2 (BioGRID) [PMID 35944360]; CYP27A1 (BioGRID) [PMID 35944360]; CYP4F11 (BioGRID) [PMID 35944360]; CYRIB (BioGRID) [PMID 35944360]; DAP (BioGRID) [PMID 35944360]; DAP3 (BioGRID) [PMID 35944360]; DAPK3 (BioGRID) [PMID 35944360]; DARS1 (BioGRID) [PMID 35944360]; DAXX (BioGRID) [PMID 35944360]; DAZAP1 (BioGRID) [PMID 35944360]; DBN1 (BioGRID) [PMID 35944360]; DBNL (BioGRID) [PMID 35944360]; DBR1 (BioGRID) [PMID 35944360]; DCAF1 (BioGRID) [PMID 35944360]; DCAF11 (BioGRID) [PMID 35944360]; DCAF13 (BioGRID) [PMID 35944360]; DCAF4 (BioGRID) [PMID 35944360]; DCAF7 (BioGRID) [PMID 35944360].
ZRANB1 interacts with DCAF8 (BioGRID) [PMID 33853758, 35944360]; DCD (BioGRID) [PMID 35944360]; DCDC2 (BioGRID) [PMID 35944360]; DCK (BioGRID) [PMID 35944360]; DCP1B (BioGRID) [PMID 35944360]; DCTN1 (BioGRID) [PMID 35944360]; DCTN2 (BioGRID) [PMID 35944360]; DCTN3 (BioGRID) [PMID 35944360]; DCTN4 (BioGRID) [PMID 35944360]; DCTN5 (BioGRID) [PMID 33853758, 35944360]; DCTPP1 (BioGRID) [PMID 35944360]; DCUN1D1 (BioGRID) [PMID 35944360]; DCUN1D4 (BioGRID) [PMID 35944360]; DCX (IntAct/BioGRID) [PMID 32296183]; DCXR (BioGRID) [PMID 35944360]; DDA1 (BioGRID) [PMID 35944360]; DDAH1 (BioGRID) [PMID 35944360]; DDB1 (BioGRID) [PMID 35944360]; DDB2 (BioGRID) [PMID 35944360]; DDI2 (BioGRID) [PMID 35944360]; DDOST (BioGRID) [PMID 35944360]; DDRGK1 (BioGRID) [PMID 35944360]; DDX1 (BioGRID) [PMID 35944360]; DDX10 (BioGRID) [PMID 35944360]; DDX17 (BioGRID) [PMID 35944360].